# SON (SON DNA and RNA binding protein) (part 2 of 2)

Organism: Homo sapiens
Source: TFLink, small- and large-scale evidence

Targets, continued:
PRMT2, PCTP, CHRAC1, EEF2, INVS, WDHD1, HGH1, MCFD2, ERO1B, TARDBP, ZNF780B, MEGF8, CPNE1, FOXN2, NFE2L1, MAP7, MACO1, TTC13, NUDC, IFT172, ANKRD27, KCTD5, C4orf36, PIBF1, IL5,
WARS1, PEAR1, DPP8, ATP6V0E2, MCM7, PGRMC2, ATN1, GRHL3, DGKI, EIF3M, ODR4, CUTA, RNF19A, MRPL55, CENPN, ZCCHC9, GYS1, ZNF76, MEAK7, FNDC4, REXO5, RBM47, OSBPL7, NIFK, EIF1B,
EMC8, HMGXB3, ZFPM1, ERVK3-1, FBXW2, DNAAF3, TFB2M, FANCC, PTRHD1, C16orf46, C1orf167, SELENOW, LTO1, IMPDH2, TPRG1L, CLPTM1, CFAP69, LRRC43, PCOLCE, SYTL1, ZNF550, H2AC7, CDC42, FBXL20, SKIC2,
IL4I1, APH1B, CNPY2, P2RX6, ESYT1, MSRB1, G6PC3, TAOK2, TMEM52, IGHMBP2, WDR90, MYL6B, ADAM18, TP53BP1, FTL, CDS2, RSBN1, BAX, MBD6, AUP1, LCN8, DRC5, MTA2, CPSF7, TMEM9,
AGPAT1, ZNFX1, RIDA, ACADM, GOLGA4, COMMD1, LRRFIP2, CCDC116, UBE2L6, PLEKHF2, WWP1, TRAF7, STAP2, B3GALNT2, IGF2R, NREP, TRIP10, CLP1, EIF1, RETREG2, JSRP1, HMGN4, ZNF692, TMEM208, SLC27A5,
ARHGEF37, VRK3, MEF2B, CATSPERD, GPRIN2, TTLL13, IMPA2, XRCC1, USP53, LMBRD1, DERL1, ZCCHC17, PC, ASDURF, ATL2, DYNLT2B, PGAP3, NUAK2, C1orf105, PDCD6, IFFO2, COMT, RASSF4, NFATC4, MTMR4,
APBA3, CREBRF, PLA2G15, ODAD1, ICMT, CITED4, SSB, ISG20, KIF18B, ZFP69B, SLC35E2A, TAFA2, ATP5MG, PLEKHN1, CHST12, DRG1, KIAA1671, TMEM225B, FANCG, BRPF1, H2BC11, PGAM5, DNAJA1, TMEM203, ATP5MF-PTCD1,
ETFDH, IPO7, RARG, EML3, WDR33, KATNB1, PDCD2, TRAPPC2B, PLEKHA4, HADHA, MEX3A, SMU1, TXLNA, AMZ2, RUFY2, SUGP2, EDEM2, GHRHR, ARRDC2, STAT3, SLC26A2, SDHB, ZFYVE28, PACRGL, ERI1,
SBNO2, CFAP20, ANKRD12, DCAF8, CCDC87, KIF14, UBE2G1, SESN3, ZC3H12A, FASTKD3, DPH3, MIIP, DOP1B, WHR1, HEXIM1, CDK3, ERP29, SYNJ2, LEKR1, EPHX1, PQBP1, GNL2, RARS1, TMEM87B, BABAM2,
HAUS8, RSPRY1, DNAJB12, DIPK2A, SCRN2, USP39, ELAVL1, ZNF277, RSRP1, ZNF662, PRDX5, HSBP1, CYBRD1, ANKRD45, C15orf61, MRPL18, ZFAND1, MUL1, GORASP2, DNAAF11, PER3, FARSA, TPD52L1, ZNF7, TAMM41,
CFAP210, CENPF, ASL, CTNND1, EXOC1, TESC, MKS1, TK1, BCAP29, NTRK1, SPAG1, MUS81, NIM1K, ANKRD37, MT-ND4, NUDT18, DUSP12, ACBD5, NBEAL2, CENATAC, AP2B1, EID1, NDC80, ZFYVE19, EPDR1,
PRKCSH, UBE2Z, BBS12, PUS1, POLR2J, EMSY, SACK1D, ATXN1, TMEM254, TSEN2, CNTROB, LIN54, MICALL2, ACTL6B, FNBP1, AGO2, ETNK2, PTGES, HPCAL4, NKIRAS1, PHF1, CALCR, CAMK2D, EIF4B, SLC11A2,
GPD2, HTRA2, PHKG2, AP3M2, NDST2, TAF1D, SIK2, COASY, RAB28, PIP4K2C, SPG7, ABCB9, MTNAP1, TTLL11, LRRC47, PDPN, CASP9, LIMD2, TRAPPC3, CIPC, PLAUR, SDF2L1, NTAN1, RFX1, SLC30A3,
RSRC1, ABHD18, H2BC4, ACP5, SPAG5, RMDN3, SURF1, KHDC4, FAM120AOS, BUD13, TIMM8A, HACE1, MOK, TFAP2A, ABAT, TMEM107, PRKCE, NAA40, MTIF2, UBE2L3, RANBP1, EPS8L2, SRSF9, LCK, TIMM17B,
RHEB, HECA, MAP3K14, ELK4, AGPAT5, LBHD1, EMC1, RNF14, REEP6, SENP1, ABCC10, CC2D1B, SUMO2, STK17B, RPL12, SPMIP8, RBKS, TRAK2, ZBTB3, CCDC61, NUDT7, SMPD4, PWWP3A, ZNHIT2, HSD17B14,
DDX46, MRPL24, HDAC7, NCAPG2, SPR, SEPTIN7, RSPH1, TRIM4, CNGA4, ROM1, SLC5A2, F12, C1GALT1, CMC1, MARCHF10, ULBP2, PHTF2, INPP5B, ACBD3, GTF3C6, MIS18A, NR1H2, EIF3G, TBC1D17, RPL27A,
CBX4, UBALD2, ANO10, AXDND1, SIVA1, MRPL54, OSCAR, NUP37, THYN1, FAM228B, SOX7, HNRNPUL2, ZNF57, EVL, TECPR1, HOXC10, CHFR, TRIM24, KCTD2, ABL1, SDCBP, RHEBL1, NDUFB2, C3, MSMO1,
HILPDA, CCDC8, LIN7B, VAMP1, TOE1, CA8, CALR, DAPK1, PPT1, RNF214, TERF2IP, SRP54, ARPC1A, RPS24, XPA, TMEM126A, PMEL, TBC1D4, SLC60A2, HSPA1B, C19orf53, LZTFL1, GALNT11, LYRM4, PLCG2,
LSM4, CBX8, TMED4, GPAM, LAGE3, TMEM234, PAF1, TRAPPC12, RPUSD4, PTBP1, LITAF, JMJD8, AKAP9, GEMIN5, COG3, ATP6V1B2, ODF2L, ABHD11, ZNF557, USP34, KCP, BRIX1, IGLV1-36, SRPRA, XPO1,
CENPO, EIF4EBP1, MLXIPL, MKLN1, PXT1, UCHL5, ARHGAP4, BRK1, H3-3A, BCKDK, MATCAP1, PCDHA7, ZNF184, PDHX, ZNF584, HYAL2, DARS1, CDC42BPA, RBM22, ZNF23, PARPBP, NFKBIB, AJUBA, IFNAR1, RNF182,
SSX2IP, CLTC, DHH, ALG3, UBXN4, KCNQ1, COPB1, ARG2, SLC25A33, MCM4, AATF, PIK3C3, ACAD10, KLHL22, MAP3K6, ARVCF, TMCC2, ENDOV, OTUD7B, MLEC, PLPP7, NBPF1, TTLL6, KIF2C, RPL37,
TMEM247, NFATC3, CFTR, HIGD1A, ZC3H4, CFAP70, SEC14L5, PRPF31, PGBD3, ZNF280C, RRP15, CLIC1, SON, NRSN2, TLN1, DIP2A, POLG, BUB1B, TXNDC11, ABLIM3, CCNL1, PTPRJ, CCDC83, AFDN, E2F8,
CDHR3, MFAP3L, CCDC142, FKBP3, MPC2, CFAP68, ELP2, DTL, TIMM10B, FHIP1B, EML2, DNAJC25-GNG10, DPM2, ABHD16A, TYW1, TMEM201, TP53, PIP5KL1, GSAP, POU2F1, VPS11, CEP72, ZNF428, DR1, KBTBD7,
MRS2, OSGIN2, DNAJC18, DYNC1I2, ZNF19, USPL1, C4orf33, KIF3A, NFS1, VSTM4, NDUFAF6, NFE2L2, DYSF, ARHGAP1, DMAP1, WDR82, USP30, PACS1, LAMTOR4, IFRD2, SAFB, ZZEF1, LMBRD2, PARP16, VPS28,
ALKBH2, FLYWCH2, SBF2, CPLANE2, TMEM80, MED15, MTRR, ZBTB4, SKA1, RANBP10, NEK10, COX4I1, PBRM1, MAPKAP1, KIAA1143, ING2, MBD4, SPMIP1, NEMP1, PROSER3, PARP6, PTX4, TNFRSF14, SAMD3, SRSF4,
SLC25A42, CPNE5, TSNAX, SEC13, DHX30, NSUN5, HNRNPUL2-BSCL2, SNU13, BCAM, STX16-NPEPL1, HSD11B1L, POGLUT3, FTSJ3, ZNF839, CTDNEP1, ATG9A, ZNF513, TDRKH, WASHC5, HMGCR, EEF1E1, HEXD, SIRT7, RIOK1, ATP6V0B,
CERS5, FEN1, TSN, MTHFS, BACH2, PREB, CYP20A1, SAR1A, CDC14A, MAFF, ID3, EIF4G3, FYTTD1, MAP3K4, MFN2, OXNAD1, B2M, SMARCC1, UVSSA, ATPAF2, ARHGAP26, COPS7A, LRRC40, UBXN2B, BTD,
RPS3A, PPM1N, KRABD3, TM2D2, PSMD3, ATP5F1D, SSBP2, C1GALT1C1, TMEM258, METAP1, TMEM70, SLC9A5, PAQR4, BATF3, CATSPERG, STARD3, SBF1, DNAJC5, DHTKD1, ID1, CDADC1, AGPAT3, KMT2A, RPL36, PIK3CD,
DALRD3, SH2D3C, ZSCAN21, NOL10, NEDD1, NRXN2, SERPINB9, RAI14, DCTN1, JOSD2, HNRNPR, TGFB1I1, CEP250, NPM1, PI4KA, ALKBH7, GPR160, NCOA4, NDUFA6, SYP, GPI, ARID1B, ACACA, HMBS, TOR1B,
U2AF2, PABPC1L, WDR53, EXOG, TCFL5, FOSL1, SIGIRR, TMEM267, BCKDHA, TRAPPC14, NUP42, ZNF655, SARAF, RFX2, WDR70, ADSS2, RNF139, PRICKLE4, PABPC4, PCLAF, LGI4, RBM34, PCMTD1, BAG6, TENT5B,
CUL7, PKN2, FIS1, MYD88, NOL7, CASKIN2, KIFBP, FYCO1, PSMD8, SUPT5H, ME1, POLR2E, LGALS3BP, DPY19L3, PTK7, KHSRP, LRIF1, RPL13A, MANEAL, VASH2, PPP1R42, MARK1, MRPS11, ANKZF1, LDHAL6B,
NDUFAF1, ANKRD24, IDUA, RAD54B, CCT6A, RGS9BP, NUP85, CENPC, HNF1A, GGA3, DOCK4, LONRF1, TPR, CKAP5, CDC6, DIAPH1, C22orf46P, TRIM37, COG7, CYRIA, EEF2K, SLC38A10, COQ10A, USF2, CHIT1,
ATP5IF1, ALDH1L2, TFEB, TMEM38A, SRRT, C19orf44, ZBTB41, ORC1, PPP1R16B, RAD52, APIP, EMP3, SYVN1, CFAP119, TBC1D5, CDKN2AIP, SMIM12, RAPGEFL1, DRC9, GPT2, KIAA0513, ZBTB48, CHSY3, TXNRD2, VGF,
LRRC71, STARD9, YTHDF2, QTRT1, CACUL1, DYNC2I2, CHKA, POLR2J3, MRPL40, NOS3, LY6G5C, PPME1, TAF10, MTHFD1L, CDKN2C, NUP214, TACR1, ZBTB26, SH2D2A, CCDC137, ERCC3, ZDHHC5, ACYP2, CDK2AP2, HHATL,
PKNOX1, CMTR2, ALG12, THOC6, RIOK3, LSR, RGS5, MCM5, NHSL3, HDGFL3, PPFIA1, EIF4A2, NKAIN4, GPR108, EIF3H, AGAP3, COL16A1, PDLIM4, H2BC17, CEP126, H2AZ1, EFCAB10, CDS1, BOLA1, MRPL58,
ART5, UFD1, ZSCAN29, SPECC1, SLC25A51, ZNHIT1, PRDX1, ADAMTS7, PNO1, TBC1D22A, PPP2CB, FRMD1, VWA7, RHOBTB1, ZNF318, C3orf70, ZNF106, MLF1, ARHGEF2, NAGA, STPG1, SLC60A1, PKN1, FAM227B, CIT,
C4orf46, GUSB, NTMT1, CEP57L1, EARS2, NR4A1, SHF, CDK18, PSMD11, VDAC2, ICAM3, ZNF232, NEU1, HPCAL1, CAP1, MIR9-1HG, FOXA3, RNF40, ITGA3, NDUFAF3, CDK4, NCEH1, SIPA1L3, SLC22A23, SPCS2,
WDR81, C1QTNF12, C6orf89, LRRC14, CLIP2, TAF7, DGCR6L, MAN1C1, C8orf33, RPS10-NUDT3, PRRC2A, CNTD1, BLOC1S5-TXNDC5, RIT1, DMTF1, RTKN, CCS, SF3B6, AKIRIN1, KRTAP5-5, CNTNAP2, PHF23, DYNC2H1, PTPRU, WDR55,
IP6K1, ALDOA, USP32, MARK2, LNPK, STRADB, PRPF18, POLE, PPM1D, FNDC1, SMG5, LMBR1L, GUK1, LCN2, DPF1, FAM187A, MFSD8, MRPL10, NDUFC2-KCTD14, EVA1C, RAB40B, GSDMD, DYNLRB2, PNMA8A, ZNF212,
ARFIP1, NR2C1, GALNT10, SDE2, POLG2, ADD1, C1orf159, ARMH1, RBM45, ABCF3, CRY2, TFG, IFT122, COA7, GID8, ABCA7, ARL3, RAD1, PPP6R1, UBXN6, DDAH2, SYCP2, BIRC5, NUS1, POLDIP3,
KMT5C, DYDC1, TEF, TPM2, FAM120A, GAD1, SEMA6C, SIRAL1, YWHAE, BCAR1, MBTPS1, ITPRID2, POLE4, DUSP1, EPB41L5, CHERP, ISY1, POU2AF1, CC2D1A, ARID3A, TCP1, SPOCD1, VWA8, DOK4, BBLN,
ZNF451, MAP3K5, PINX1, DHPS, SLC29A1, CIRSR, TTC31, WARS2, ENOSF1, CMTR1, KCNK12, NMNAT1, MEA1, EPHB4, CUL4B, RRM1, ZC3H6, KLHL7, APLP1, HYOU1, GPN2, PLEKHG2, RPS23, CSAD, DAPK3,
SLC35A2, METAP2, NOX5, PARS2, FAM53C, COPS5, MSL2, FUBP3, CHPF, WNT2B, CLK3, RPL29, TIGD3, CDK11A, COMMD9, BET1L, MBD2, DNAJC27, NPC1, PRTN3, WIZ, RFESD, TCAF1, NPTX2, HAUS2,
RSPH14, SGTA, HMGN2, CNOT8, SRCIN1, CCER1, YKT6, FH, CLNS1A, SLC38A7, ATXN7L2, AFMID, CYB561D2, METTL8, CD164L2, MYNN, ITSN1, HSP90B1, E4F1, UFL1, FAM193A, FADS1, UBC, BHLHE40, SDCCAG8,
CZIB, RNF8, UBFD1, ASAH2B, TRNAU1AP, METTL9, ZBTB45, ANXA7, TMEM50A, TTC14, RNF216, EFHB, RRP1, RRP8, GALK1, CHMP4C, AKAP8, TACR2, SDHA, ARMC2, CAT, ATR, TWSG1, MIB2, TCTN1,
BIN1, ELMOD2, GTF2E2, SNRNP25, C5orf24, VDAC3, NUMA1, PPP1R12A, TNIP2, TATDN2, FBXO28, ATP6V0C, ACAA1, FBXL9P, TCEA1, STRN4, SLC7A7, ZKSCAN5, NELFA, CEP20, CR2, HPCA, GNAZ, FBXW9, APC,
NKIRAS2, RABL6, TTC23L, MARCHF8, EFL1, MPDU1, ACOX3, PRKAR2B, GTF2I, RTEL1-TNFRSF6B, GTF2H3, PEF1, ECE2, FAM221B, MTHFR, UHMK1, CANX, MRPL17, PROCR, OXSM, TMEM131, ARHGAP40, SCN4B, FRS2, PJVK,
SAC3D1, TET1, ANKRD13D, PAMR1, PRC1, POP1, XYLT2, CACNB3, AVPI1, LRRC61, TMEM41A, SLC35A4, RBM28, KCMF1, KCNJ10, HAUS5, VIPAS39, TEKT1, ATOX1, SYS1, ALKBH6, AMPD3, ARCN1, SLC25A27, STEAP1,
CGRRF1, RPL8, PAK6, SLC43A1, MRPL44, ZNF397, NME9, SH3GLB2, ATAD3B, DOP1A, DNAJB6, PTPDC1, NOP9, PTPN1, TMEM14C, TEDC1, STRADA, EN1, TMEM168, EPN1, GSTP1, TCTN3, DLG2, SPRYD4, METTL15,
KCNK5, CYP2S1, DNMT1, RABGEF1, USP35, CCDC12, GOLPH3, LDHA, DIXDC1, HINT3, KRT18, ARID1A, CEP85, EPC2, BTBD9, DCAF17, H2BC21, CFAP263, ADK, EAF1, TMX4, KIAA1586, CREB3, SH3BGR, FSIP1,
GMPPB, DYNLL1, MIA3, MAK, MTHFD2L, FER, RDH13, MAN2C1, FAM234A, RFC5, AGTRAP, SMARCD3, MZF1, ZSCAN32, STAT2, RNF141, C11orf91, BCL3, PRKDC, TIPARP, SNRK, SCOC, EMC10, MON1A, PSME3IP1,
GK5, SNRPD1, SLC25A38, RELL1, FAM219A, PGAP2, STIM1, TIMM29, TMEM69, TBX10, PSPH, YIF1A, ERGIC3, TRIM36, METTL2B, TTC16, TMEM97, RASGRP4, NCBP2AS2, SGO1, ABCA3, GDF15, MORN1, SIPA1, HM13,
ALDOC, SLC35F2, RRM2B, KIFC1, KLF6, OPA1, LHFPL4, GSE1, ERCC6, SLC25A37, SLCO3A1, PPCDC, PHOSPHO1, TSC2, IFT57, LHB, VWDE, RUNX1, PRSS27, EGFL8, DESI2, FAM131C, API5, ARHGEF1, CAPZA1,
POLR1C, BTBD10, PRAME, MESD, PSMB8, SLC66A1, UBAP2L, ZC3H3, NIPSNAP2, RAB11FIP3, SSBP3, OLA1, ATP4A, EIF2B3, MRPL51, DNAAF1, FAM131B, CDK5RAP3, TMEM183A, CSRNP2, HNRNPM, ZNF764, ASNSD1, ENTPD7, NEK2,
COLGALT1, DMWD, PPP1R2, POC1B, RBM6, COQ10B, WASF2, PSMD9, LGR6, GORASP1, OSBPL1A, THAP7, GTF3C1, LRTOMT, ZNF446, SPATS1, PLIN2, RABEP2, CBX1, SNX9, ZNF84, CDR2, ELP5, CCNB1, RHOF,
DCP2, CPSF4, PTGES3, MAP4K1, DSTYK, TBC1D13, DLD, SLC30A10, TNPO2, USP2, BCL2L13, PTPRS, PRCP, RPAP1, MICOS13, DSE, SAP130, RAD54L, MZT2A, MT-ND4L, UBAC1, GDPGP1, FBXO15, RPS17, DCP1B,
KIF22, APBB3, LRAT, FXR2, SLC33A1, HNRNPUL1, LBX2, AHSA1, TSTD2, SLC25A32, CRIPAK, PCF11, OGFOD1, FAAP100, CTNNBL1, C2orf81, AHCTF1, TTC21B, ECI1, DHRS9, PPP2CA, TIGD4, ATG4D, VPS33A, ZNF653,
MYO18A, PSME3, RPS20, GLB1L, WDR6, ARL8B, NUCB1, CCNG2, ROR2, MROH1, IRF2, TCTN2, PHF10, AGPAT4, TMEM200A, JRKL, GPRC5A, NPHS1, SERTAD3, DNAJC7, TMEM50B, CLDND1, BRAF, ZDHHC3, CRYZL1,
CGB7, SH2B3, FTCD, SCLT1, BLM, MUC3A, AGRN, HCFC1R1, ZDHHC14, ORAI2, SLC35D1, XKR6, CPSF3, FGFR4, STX1B, SSR1, EIF4G2, ACVR2A, CCDC157, KIAA1958, KIF23, ELOC, IMMT, KAZN, LARP1,
SLC20A1, MYLIP, GABARAPL2, BPHL, ACKR2, LMF1, MCM3AP, C11orf96, FAAP20, HSDL2, WDR72, MTPN, INTS14, CHLSN, ZNF775, DNAAF8, DIABLO, CD151, ZBTB18, TSEN54, ZNF496, LARP4, G3BP2, ATG5, KMT2B,
VDR, RBM7, FAM86C1P, SIRT1, SERPINI1, DNAJC10, ANKRD11, C9, KLC2, UBE2O, FBF1, TENT4B, SRSF3, CTDSP2, FXYD7, TSPAN17, DNMT3L, TRIM52, ASNS, DPY30, CLPP, ATP6V0D1, USP36, ARHGAP27, INAFM1,
ANKRD50, MED20, CDCP2, FIZ1, KLHL18, GFER, PIM2, KIDINS220, LRRC74B, LRSAM1, SLC39A12, SCRIB, CENPQ, TSKU, UBTF, MTF2, AAMDC, CNTN2, TOMM22, SF3A1, PPP1R18, LRRIQ3, HSP90AB1, RBM12, CSNK1A1,
DENND5A, RBBP5, CACNA1A, SENP2, FIP1L1, SLC35B4, NUDT16, CYP2R1, TMED1, IFT20, KIN, NAGK, L3MBTL1, AUNIP, ATP5F1C, ITGB1BP1, CEP95, CDC37, DDX54, CTNNBIP1, CIAO2B, CAMK2G, DHX8, CLPB, FGF22,
GTF3C2, DAZAP2, CPT2, CD72, MDM2, AIF1L, RNF130, SNX13, ZNF396, HNRNPDL, WDR38, PHACTR4, UBP1, PGP, KLHL23, FOXRED1, CSNK1D, SLC16A13, LARS2, ARIH2OS, CES2, STK4, TIMM21, DHDDS, YWHAB,
AKR1A1, PICALM, ELP1, LAMC3, SMPD3, MTMR2, WDR19, FUCA1, NQO2, BSDC1, EI24, HMGB1, ERMARD, CYB5R4, TSNAXIP1, KCNK1, AP3M1, SEPTIN6, STAM2, SDHAF1, IPO4, CNPPD1, GAN, PTCD1, SH3BP5,
STAG3, TNS1, VPS26B, MAST1, MARCHF5, TBC1D31, UPK3BL1, ARPC3, SUCO, CDNF, FBXL5, FLVCR1, GLYCTK, DTYMK, DDX55, CNN2, RPIA, LETM1, PRDX4, ATM, ATP5F1E, SLC30A5, RAB10, PLCD1, DHX35,
MRPL16, LOXL2, MYO1E, KDM2B, BLOC1S5, INTS7, MUTYH, DSG2, CHD5, NPHP1, IER2, CCT8, CAPRIN2, DCTPP1, LIMK1, RIC8A, CORO7, RGS14, PKMYT1, ARHGAP6, SLC25A19, DPM3, UBA52, DNAI1, ATF3,
IRF6, LTAP1, PRPF38A, RPUSD3, WTAP, PGBD5, KAT5, DNAH14, SFT2D1, SPC25, CDC73, AMACR, TRIM35, DENND1B, EEF1AKMT4-ECE2, ITGA7, ADISSP, FAM227A, ABT1, IQGAP3, DTWD1, TENT5C, LGALS8, CFAP99, TNFAIP1,
HERPUD1, ABHD2, SPDYC, CARD8, TMEM79, ZCWPW2, SOAT2, MRPS7, HMGCS1, KATNA1, PALM, MRPL39, MTO1, ZNF611, BIRC3, DGKQ, H2BC26, TSPAN12, NUTF2, SPCS1, SLC25A16, SWI5, STX16, LYL1, HDHD5,
ATAD2, RASSF1, POMT1, ASS1, RPP40, DCAF7, RTCA, AFF1, SPHK2, ARV1, NOP14, CROT, TOR2A, LTN1, STMP1, CRELD1, CHPF2, CPOX, RPS16, POLH, CEP41, NACAD, GPR155, VPS37D, ZNF621,
SLCO4A1, GARNL3, SLC2A1, DPH7, DCLRE1B, PTPN18, SPTLC2, GDF5, PCSK4, TMEM266, SERP1, MNX1, MRPL38, SLC39A3, USP15, SPINT1, CTXN1, GDF9, FBXL13, NSUN4, TRIM27, HERC4, MARCHF6, G0S2, ROCK1,
CNOT2, MICOS10, CHMP2A, EIF2S2, TRIM41, COQ8A, ZSWIM4, KDM4B, VCF1, ACTB, RPL11, FKBP15, TXNRD1, DNAH7, RIC8B, AKR7A2, TIMM17A, CDK6, IFT52, ZNF473, TOMM34, ZNF3, MAN1B1, TULP3, VPS4A,
SYNRG, YIPF3, SMARCA1, TERF1, IRAG1, KIAA1191, PCBP2, CCPG1, YARS1, TRIM71, CCDC82, SIRT2, BAHCC1, SHQ1, SREBF2, COLEC11, DENND4A, DEPDC1, PPFIA3, PPP2R5B, CHCHD4, GOLGA7, LRRC37B, MXD3, HTR5A,
TRMT61B, CNIH3, DDX60L, FAU, ZNF607, UBE2J1, ADCY7, DDIT4, FABP3, WDR47, ADCYAP1, DDX23, RAE1, NAMPT, RMC1, PNPLA8, E2F6, TRIOBP, MRPL15, PAQR9, POLR2F, NDOR1, OSBPL8, RENBP, DNAJC9,
TMEM59, NDUFA11, MAD2L1BP, PKP2, VPS9D1, MRPL12, MPIG6B, NUP98, PIGK, DECR2, POR, CCDC27, SPATS2, CYLD, EFCAB13, USHBP1, CCNE2, CD81, TRIM45, TIPIN, NSMCE2, GTPBP4, CCDC9, MIEN1, SYAP1,
ADPRH, PALB2, SDHAF2, P4HA1, NXF1, OAS3, ACTR3C, CTSH, YJU2B, ATP13A4, MAPK8, NTAQ1, HMGN1, FIGNL1, VPS29, IQCC, TBC1D2
